Cell type: Vein endothelial cell, Kidney
Species: Homo sapiens
Database: CellMarker 2.0
Cell Ontology: CL:0002543
Papers: How Many Cell Types Are in the Kidney and What Do They Do. Annual review of physiology 2021 (PMID 34843404)
Tissue: Kidney
Condition: normal

Marker genes (4):
- BGN (biglycan): review (PMID 34843404)
- CD9 (CD9 molecule): review (PMID 34843404)
- NR2F2 (nuclear receptor subfamily 2 group F member 2): review (PMID 34843404)
- PLVAP (plasmalemma vesicle associated protein): review (PMID 34843404)
